# phosphoglycerate mutase activity

Organism: Dictyostelium discoideum
Source: Gene Ontology annotations
Aspect: molecular function
Evidence codes: IBA biological aspect of ancestor; IEA electronic annotation; ISS sequence or structural similarity

Catalysis of the reaction: (2R)-2-phosphoglycerate = (2R)-3-phosphoglycerate.

Genes annotated directly (3):
- gpmA (phosphoglycerate mutase): enables, IEA; ISS; IBA
- DDB_G0280831 (phosphoglycerate mutase domain-containing protein): enables, IEA; IBA
- DDB_G0277763 (hypothetical protein): enables, IEA

Identifier: GO:0004619
Synonyms: PGM
Parent terms: is a intramolecular phosphotransferase activity
